Organism: Homo sapiens
Source: Enrichr library Virus-Host PPI P-HIPSTer 2020
Set type: human proteins that interact, or are predicted to interact, with a virus or viral protein
Resource: http://phipster.org/

Genes (10):
GRB2, ELAVL1, STAT3, ATM, SRC, STAT1, PFAS, RBL1, RB1, APP

Set: Cyclovirus NG14 capsid protein (gene: cap)
